Transcription factor: NHLH2 (nescient helix-loop-helix 2)
Species: Homo sapiens
Database: ChEA3 tissue library, urinary
Content: genes co-expressed with the factor in samples of this tissue

Co-expressed genes (300):
MCRIP2P1, RPL7A, PLAC1, ULBP1, FGF21, RPS2P5, CRYGD, AHRR, RPL9, EEF1G, ELSPBP1, PDIA2, POU4F1, RPS4X, NEUROG2, PHGDH, RP3-366N23.4, ASNS, TXLNG, GNL2, CCDC140, RBBP7, RPL4, NEFL, GOLGA8CP,
RP11-251G23.2, RPL36A, WASF1, SEC63, WDR5, ZMYND19, POLE3, AC008694.2, HDAC2, CDK16, YARS1, PCMT1, HEY2, SNRPA1, LHX2, TRBV26OR9-2, TARS1, RPS3, RPL36AP26, ARHGDIG, PTH, SARS1, NMU, REXO4, KATNA1,
NRARP, CDC7, NEFM, HIRIP3, IQCB1, VGLL2, NPAS1, RPS8, DLX1, CIMAP1D, NKX3-2, RPS17, GDAP1L1, CCNB1IP1, DEAF1, GTF3C5, MCM6, RPL18, CDCA7, HPRT1, SH3GL3, RP11-432M8.8, PPA1, FOXL2, SYNGR4,
ATIC, ANKRD19P, CTPS1, NACA, LHX8, PRDX4, TRBV20OR9-2, RNF8, TIMELESS, PAX3, RHOXF1P3, CEBPG, SMOC1, RPL29, EIF4EBP1, LTV1, MTHFD2, ATOH1, RSL1D1, PRIM1, NTMT2, ELOVL4, BLMH, PDCD2, RAD54L,
CTD-2228K2.1, EBF3, RHBDL3, TRIAP1, IMPDH2, RRM1, CTH, GAP43, RCC2, FBL, RPL36, EDA, BTF3, RP11-408P14.1, RPS2P55, ZNF581, CLNS1A, CENPH, RAC3, UBAC1, POLR1D, RPL3, SRP68, PPIAL4C, TMEM242,
CNIH4, LBX1, EN2, RFC2, PAX6, RPF2, PHKA1, RPA2, SF3A3, EME1, DBX2, AMZ2, EZHIP, PHF10, FUNDC1, SKA2, CRYBA2, EEF2, PAICS, ENTR1, CILP2, UQCRH, DLX2, PRPH, PRDM13,
MTHFD1L, RPL5, GINS2, SCML2, SAAL1, KCNB2, CHAF1A, SLC6A15, MRPL37, TCOF1, FBXO5, SSRP1, EIF2S3, TOMM20, SOX11, LAS1L, RP11-216L13.17, RFC4, RIOK1, NELL2, HEY1, RP11-1134I14.4, PSMB1, AEN, RP11-587D21.1,
RPL14, DHX33, PRC1, CENPU, POLA2, RP11-345F18.1, GATA4, REEP2, TTLL2, GGPS1, SLC6A9, HEATR6, H2AZ1, PRDM12, SUSD5, BRIX1, PRPF4, PCGF6, LOC102724560, PARP1, TIMM8A, OCA2, TMEM268, RMI2, RAB4A,
ISL1, ALKBH3, DLX4, FKBP3, RSPO2, MBTPS2, FAXC, EPRS1, AMZ2P1, FANCI, PNMA2, MTNAP1, NAA10, TEX36, BBC3, DDX50, RPL39, SESN2, POLD2, EIF3I, OLA1, RPS7, LIG1, UBL7, RAE1,
GARS1, KRTAP19-5, HSF2, PSMG3, AGGF1P2, COPS3, PMPCA, CENPV, YBX3, VAX2, YTHDF2, TFAM, RFC5, SHMT2, MZT1, SLC1A5, DPYSL5, ACP1, UNG, NUDT11, MARS1, LIN9, PSAT1, RPL27, LTA4H,
RPS19, LARS1, HDDC2, CHD1L, AMBN, CHAC1, DKC1, WRAP73, ANP32A, HES4, C9orf40, CDC25A, DNAAF3, REPS1, RUMY4, NKX2-8, FAHD2B, RPL7P50, RPS28P7, KMT5A, RP11-490G8.1, PPP5C, SLC35F1, UTP18, DTL,
NUP188, MAZ, EXOSC9, GBX1, ALG8, MCM3, PPIL1, ASIC1, NVL, DNAJC18, PPP1R8, DIRAS1, BTF3L4P2, EEF1B2, FSD1, LDHC, RACK1, C6orf120, MRM2, ZWINT, WTAP, MKS1, MTHFD1, AIRIM, USP39
